Organism: Homo sapiens
Source: Human Phenotype Ontology gene annotations

Genes with this phenotype in their diseases (4):
- PGM1 (phosphoglucomutase 1): PGM1-congenital disorder of glycosylation (OMIM:614921, 1/2)
- CD40LG (CD40 ligand): hyper-IgM syndrome type 1 (OMIM:308230)
- HBB (hemoglobin subunit beta): Unstable beta globin chain variant disease (ORPHA:231226, occasional)
- SKIC2 (SKI2 subunit of superkiller complex): trichohepatoenteric syndrome 2 (OMIM:614602, 1/1)

Further genes annotated to more specific terms (7):
CIITA, AIRE, ALMS1, IL21R, RFX5, RFXAP, RFXANK

Phenotype: Chronic hepatitis
Hepatitis that lasts for more than six months.
Identifier: HP:0200123
Synonyms: Chronic liver inflammation
Parent terms: is a Hepatitis
Child terms with annotated genes: Chronic active hepatitis (2); Chronic hepatitis due to cryptosporidium infection (5)
